Compound: GSK319347A
Species: Homo sapiens
Database: DSigDB
Evidence: kinase inhibitor profiling, GSK panel

Targets (5):
- AURKC (aurora kinase C): 6.2% of control activity at 1uM
- PDGFRA (platelet derived growth factor receptor alpha): 11.96% of control activity at 1uM; 12.16% of control activity at 1uM
- MAP4K4 (mitogen-activated protein kinase kinase kinase kinase 4): 9.46% of control activity at 1uM
- MARK3 (microtubule affinity regulating kinase 3): 11.74% of control activity at 1uM
- IKBKE (inhibitor of nuclear factor kappa B kinase subunit epsilon): -14.68% of control activity at 1uM
